Organism: Macaca mulatta
Source: Gene Ontology annotations
Aspect: biological process
Evidence codes: IBA biological aspect of ancestor

Genes annotated directly (1):
- DHODH (dihydroorotate dehydrogenase (quinone)): involved in, IBA

Further genes annotated to more specific terms (21):
- DECR2 (2,4-dienoyl-CoA reductase 2)
- UCKL1 (uridine-cytidine kinase 1 like 1)
- CMPK1 (cytidine/uridine monophosphate kinase 1)
- UCK1 (uridine-cytidine kinase 1)
- NME3 (NME/NM23 nucleoside diphosphate kinase 3)
- UMPS (uridine monophosphate synthetase)
- UPP1 (uridine phosphorylase 1)
- CTPS1 (CTP synthase 1)
- UCK2 (uridine-cytidine kinase 2)
- NME4 (NME/NM23 nucleoside diphosphate kinase 4)
- NME1 (NME/NM23 nucleoside diphosphate kinase 1)
- NME9 (NME/NM23 family member 9)
- NME7 (NME/NM23 family member 7)
- CDA (cytidine deaminase)
- CAD (carbamoyl-phosphate synthetase 2, aspartate transcarbamylase, and dihydroorotase)
- HP (haptoglobin)
- NME6 (NME/NM23 nucleoside diphosphate kinase 6)
- AK9 (adenylate kinase 9)
- NME2 (NME/NM23 nucleoside diphosphate kinase 2)
- NME5 (NME/NM23 family member 5)
- CTPS2 (CTP synthase 2)

GO term: pyrimidine ribonucleotide biosynthetic process
The chemical reactions and pathways resulting in the formation of a pyrimidine ribonucleotide, a compound consisting of nucleoside (a pyrimidine base linked to a ribose sugar) esterified with a phosphate group at either the 3' or 5'-hydroxyl group of the sugar.
Identifier: GO:0009220
Synonyms: pyrimidine ribonucleotide anabolism; pyrimidine ribonucleotide biosynthesis; pyrimidine ribonucleotide formation; pyrimidine ribonucleotide synthesis
Parent terms: is a pyrimidine nucleotide biosynthetic process; is a pyrimidine ribonucleotide metabolic process; is a ribonucleotide biosynthetic process
Child terms with annotated genes: UMP biosynthetic process (9); UDP biosynthetic process (5); UTP biosynthetic process (9); CTP biosynthetic process (17); CMP biosynthetic process (3); pyrimidine ribonucleotide salvage (6); CDP biosynthetic process (2)
